GO term: phosphatidylglycerol catabolic process
Species: Mus musculus
Database: Gene Ontology annotations
Description: The chemical reactions and pathways resulting in the breakdown of phosphatidylglycerols, any of a class of glycerophospholipids in which the phosphatidyl group is esterified to the hydroxyl group of glycerol.
Identifier: GO:0034478
Synonyms: phosphatidylglycerol breakdown; phosphatidylglycerol catabolism; phosphatidylglycerol degradation
Parent terms: is a phosphatidylglycerol metabolic process; is a glycerophospholipid catabolic process
Aspect: biological process
Evidence codes: IEA electronic annotation; ISO sequence orthology; ISS sequence or structural similarity

Genes annotated directly (2):
- Pla2g4a (phospholipase A2, group IVA (cytosolic, calcium-dependent)): involved in, ISS; IEA; ISO
- Plb1 (phospholipase B1): involved in, ISO; IEA
